Organism: Sus scrofa
Source: Gene Ontology annotations
Aspect: molecular function
Evidence codes: IBA biological aspect of ancestor; IEA electronic annotation

Genes annotated directly (2):
- CRH: enables, IBA; IEA
- UCN (urocortin): enables, IBA; IEA

GO term: corticotropin-releasing hormone activity
The action characteristic of corticotropin-releasing hormone (CRH), any of a number of peptides released by the mammalian hypothalamus into the hypophyseal-portal circulation in response to neural and/or chemical stimuli. Upon receptor binding, CRH increases the rate of corticotropin secretion by the anterior pituitary.
Identifier: GO:0017045
Synonyms: adrenocorticotropin-releasing hormone
Parent terms: is a hormone activity
